# External genital hypoplasia

Organism: Homo sapiens
Source: Human Phenotype Ontology gene annotations
Further genes annotated only to more specific terms: 525

Underdevelopment of part or all of the external reproductive organs.

Genes with this phenotype in their diseases (47):
- DLK1 (delta like non-canonical Notch ligand 1): Kagami-Ogata syndrome due to paternal uniparental disomy of chromosome 14 (ORPHA:96334, occasional)
- PEX6 (peroxisomal biogenesis factor 6): Deafness-enamel hypoplasia-nail defects syndrome (ORPHA:3220, very frequent)
- MKRN3-AS1 (MKRN3 antisense RNA 1): Prader-Willi syndrome (OMIM:176270, very frequent)
- DPM2 (dolichyl-phosphate mannosyltransferase subunit 2, regulatory): Congenital muscular dystrophy with intellectual disability and severe epilepsy (ORPHA:329178, occasional)
- BBS5 (Bardet-Biedl syndrome 5): Bardet-Biedl syndrome 5 (OMIM:615983)
- SIM1 (SIM bHLH transcription factor 1): SIM1-related Prader-Willi-like syndrome (ORPHA:398079, frequent)
- ARL6 (ARF like GTPase 6): Bardet-Biedl syndrome 3 (OMIM:600151)
- SDCCAG8 (SHH signaling and ciliogenesis regulator SDCCAG8): Bardet-Biedl syndrome 16 (OMIM:615993)
- SATB2 (SATB homeobox 2): SATB2-associated syndrome due to a chromosomal rearrangement (ORPHA:251028, occasional)
- SMCHD1 (structural maintenance of chromosomes flexible hinge domain containing 1): Hyposmia-nasal and ocular hypoplasia-hypogonadotropic hypogonadism syndrome (ORPHA:2250, very frequent)
- MKRN3 (makorin ring finger protein 3): Prader-Willi syndrome (OMIM:176270, very frequent)
- ALOX12B (arachidonate 12-lipoxygenase, 12R type): autosomal recessive congenital ichthyosis 2 (OMIM:242100)
- RAB23 (RAB23, member RAS oncogene family): RAB23-related Carpenter syndrome (OMIM:201000); Carpenter syndrome (ORPHA:65759, very frequent)
- MOGS (mannosyl-oligosaccharide glucosidase): MOGS-CDG (ORPHA:79330, frequent)
- PWAR1 (Prader Willi/Angelman region RNA 1): Prader-Willi syndrome (OMIM:176270, very frequent)
- SNORD115-1 (small nucleolar RNA, C/D box 115-1): Prader-Willi syndrome (OMIM:176270, very frequent)
- CHD7 (chromodomain helicase DNA binding protein 7): CHARGE syndrome (OMIM:214800, 11/22)
- MKS1 (MKS transition zone complex subunit 1): Meckel syndrome, type 1 (OMIM:249000)
- ALOXE3 (arachidonate epidermal lipoxygenase 3): autosomal recessive congenital ichthyosis 2 (OMIM:242100)
- DPM1 (dolichyl-phosphate mannosyltransferase subunit 1, catalytic): DPM1-CDG (ORPHA:79322, occasional)
- NDN (necdin, MAGE family member): Prader-Willi syndrome due to maternal uniparental disomy of chromosome 15 (ORPHA:98754, frequent); Prader-Willi syndrome due to paternal deletion of 15q11q13 type 2 (ORPHA:177904, frequent); Prader-Willi syndrome due to paternal deletion of 15q11q13 type 1 (ORPHA:177901, frequent); 1 more
- NPAP1 (nuclear pore associated protein 1): Prader-Willi syndrome (OMIM:176270, very frequent)
- RTL1 (retrotransposon Gag like 1): Kagami-Ogata syndrome due to paternal uniparental disomy of chromosome 14 (ORPHA:96334, occasional)
- OCA2 (OCA2 melanosomal transmembrane protein): Prader-Willi syndrome due to maternal uniparental disomy of chromosome 15 (ORPHA:98754, frequent); Prader-Willi syndrome due to paternal deletion of 15q11q13 type 2 (ORPHA:177904, frequent); Prader-Willi syndrome due to paternal deletion of 15q11q13 type 1 (ORPHA:177901, frequent)
- PTDSS1 (phosphatidylserine synthase 1): Lenz-Majewski hyperostotic dysplasia (ORPHA:2658, occasional)
- SNHG14 (small nucleolar RNA host gene 14): Prader-Willi syndrome (OMIM:176270, very frequent)
- EIF2S3 (eukaryotic translation initiation factor 2 subunit gamma): MEHMO syndrome (ORPHA:85282, very frequent)
- MKKS (MKKS centrosomal shuttling protein): Bardet-Biedl syndrome 6 (OMIM:605231)
- SNRPN (small nuclear ribonucleoprotein polypeptide N): Prader-Willi syndrome due to maternal uniparental disomy of chromosome 15 (ORPHA:98754, frequent); Prader-Willi syndrome due to paternal deletion of 15q11q13 type 2 (ORPHA:177904, frequent); Prader-Willi syndrome due to paternal deletion of 15q11q13 type 1 (ORPHA:177901, frequent); 2 more
- PWRN1 (Prader-Willi region non-protein coding RNA 1): Prader-Willi syndrome (OMIM:176270, very frequent)
- IFT27 (intraflagellar transport 27): Bardet-Biedl syndrome 19 (OMIM:615996)
- PEX1 (peroxisomal biogenesis factor 1): Deafness-enamel hypoplasia-nail defects syndrome (ORPHA:3220, very frequent)
- RAD51C (RAD51 paralog C): Fanconi anemia complementation group O (OMIM:613390, 1/3)
- IER3IP1 (immediate early response 3 interacting protein 1): microcephaly, epilepsy, and diabetes syndrome 1 (OMIM:614231, occasional)
- BBS4 (Bardet-Biedl syndrome 4): Bardet-Biedl syndrome 4 (OMIM:615982)
- SNORD116-1 (small nucleolar RNA, C/D box 116-1): Prader-Willi syndrome (OMIM:176270, very frequent)
- MAGEL2 (MAGE family member L2): Prader-Willi syndrome (OMIM:176270, very frequent); Prader-Willi syndrome due to maternal uniparental disomy of chromosome 15 (ORPHA:98754, frequent); Prader-Willi syndrome due to paternal deletion of 15q11q13 type 2 (ORPHA:177904, frequent); 3 more
- HERC2 (HECT and RLD domain containing E3 ubiquitin protein ligase 2): Prader-Willi syndrome (OMIM:176270, very frequent)
- RAB3GAP1 (RAB3 GTPase activating protein catalytic subunit 1): Warburg micro syndrome 1 (OMIM:600118)
- SMAD4 (SMAD family member 4): Myhre syndrome (ORPHA:2588, occasional)
- CENPT (centromere protein T): short stature and microcephaly with genital anomalies (OMIM:618702)
- MEG3 (maternally expressed 3): Kagami-Ogata syndrome due to paternal uniparental disomy of chromosome 14 (ORPHA:96334, occasional)
- SIL1 (SIL1 nucleotide exchange factor): Marinesco-Sjögren syndrome (ORPHA:559, very frequent)
- BBS2 (Bardet-Biedl syndrome 2): Bardet-Biedl syndrome 2 (OMIM:615981)
- ARID1B (AT-rich interaction domain 1B): 6q25.2q25.3 microdeletion syndrome (ORPHA:251056, occasional)
- RSPO1 (R-spondin 1): palmoplantar keratoderma-XX sex reversal-predisposition to squamous cell carcinoma syndrome (OMIM:610644)
- MEGF8 (multiple EGF like domains 8): Carpenter syndrome (ORPHA:65759, very frequent)

Identifier: HP:0003241
Synonyms: Hypogenitalism; Small genitalia; Underdevelopment of external reproductive organs
Parent terms: is a Abnormal external genitalia morphology
Child terms with annotated genes: Hypoplastic male external genitalia (541); Hypoplastic female external genitalia (72)
